# ZFP91

Organism: Homo sapiens
Source: Harmonizome dataset NURSA Protein-Protein Interactions
Set type: interacting protein
Association: protein-protein associations by co-occurrence of proteins in complexes recovered using IP-MS
Measurement: protein complex by immuno-precipitation followed by mass spectrometry

ZFP91 zinc finger protein. The protein encoded by this gene is a member of the zinc finger family of proteins. The gene product contains C2H2-type domains, which are the classical zinc finger domains found in numerous nucleic acid-binding proteins. This protein functions as a regulator of the non-canonical NF-kappaB pathway in lymphotoxin-beta receptor signaling. Alternative splicing results in multiple transcript variants. A read-through transcript variant composed of ZFP91 and the downstream CNTF gene sequence has been identified, but it is thought to be non-coding. Read-through transcription of ZFP91 and CNTF has also been observed in mouse. A ZFP91-related pseudogene has also been identified on chromosome 2. [provided by RefSeq, Oct 2010] (NCBI Entrez Gene Database, 80829)

Genes (1):
- H1-2 (H1.2 linker histone, cluster member)

Link: http://www.ncbi.nlm.nih.gov/gene/80829
